Gene list: syndactyly
Species: Mus musculus (genes given as human orthologs)
Database: Harmonizome dataset MPO Gene-Phenotype Associations
Description: A synostosis that results_in the fusion of two or more digits. (Human Disease Ontology, DOID_11193)
Link: http://www.informatics.jax.org/searches/Phat.cgi?id=MP:0000564
Set type: phenotype
Association: gene-phenotype associations from phenotyping studies of knockout mice
Measurement: association by various assays depending on phenotype

Genes (74):
- ADAMTS20 (ADAM metallopeptidase with thrombospondin type 1 motif 20)
- ADAMTS5 (ADAM metallopeptidase with thrombospondin type 1 motif 5)
- APAF1 (apoptotic peptidase activating factor 1)
- ASPH (aspartate beta-hydroxylase)
- BHLHA9 (basic helix-loop-helix family member a9)
- BMPR1B (bone morphogenetic protein receptor type 1B)
- CHUK (component of inhibitor of nuclear factor kappa B kinase complex)
- COL1A1 (collagen type I alpha 1 chain)
- CPAP (centrosome assembly and centriole elongation protein)
- CRIM1 (cysteine rich transmembrane BMP regulator 1)
- CYP51A1 (cytochrome P450 family 51 subfamily A member 1)
- DAD1 (defender against cell death 1)
- DHCR7 (7-dehydrocholesterol reductase)
- DKK1 (dickkopf Wnt signaling pathway inhibitor 1)
- DLX5 (distal-less homeobox 5)
- DLX6 (distal-less homeobox 6)
- DYNC2H1 (dynein cytoplasmic 2 heavy chain 1)
- EDA (ectodysplasin A)
- EN1 (engrailed homeobox 1)
- FBN2 (fibrillin 2)
- FGF8 (fibroblast growth factor 8)
- FGFR1 (fibroblast growth factor receptor 1)
- FH (fumarate hydratase)
- FMN1 (formin 1)
- FRAS1 (Fraser extracellular matrix complex subunit 1)
- FREM1 (FRAS1 related extracellular matrix 1)
- FREM2 (FRAS1 related extracellular matrix 2)
- FSTL1 (follistatin like 1)
- GAS1 (growth arrest specific 1)
- GDF5 (growth differentiation factor 5)
- GJA1 (gap junction protein alpha 1)
- GLI3 (GLI family zinc finger 3)
- GREM1 (gremlin 1, DAN family BMP antagonist)
- GRHL2 (grainyhead like transcription factor 2)
- GRIP1 (glutamate receptor interacting protein 1)
- HOXA13 (homeobox A13)
- HOXD13 (homeobox D13)
- IFT122 (intraflagellar transport 122)
- IRF6 (interferon regulatory factor 6)
- JAG2 (jagged canonical Notch ligand 2)
- KIF7 (kinesin family member 7)
- LAMA5 (laminin subunit alpha 5)
- LBR (lamin B receptor)
- LMBR1 (limb development membrane protein 1)
- LRP4 (LDL receptor related protein 4)
- MBD4 (methyl-CpG binding domain 4, DNA glycosylase)
- MYO10 (myosin X)
- NOS3 (nitric oxide synthase 3)
- NUBP1 (NUBP iron-sulfur cluster assembly factor 1, cytosolic)
- PAX1 (paired box 1)
- PAX9 (paired box 9)
- PC (pyruvate carboxylase)
- PCSK5 (proprotein convertase subtilisin/kexin type 5)
- PHGDH (phosphoglycerate dehydrogenase)
- PORCN (porcupine O-acyltransferase)
- PTCH1 (patched 1)
- RARA (retinoic acid receptor alpha)
- RDH10 (retinol dehydrogenase 10)
- RFNG (RFNG O-fucosylpeptide 3-beta-N-acetylglucosaminyltransferase)
- RIPK4 (receptor interacting serine/threonine kinase 4)
- RSPO2 (R-spondin 2)
- SALL1 (spalt like transcription factor 1)
- SC5D (sterol-C5-desaturase)
- SFN (stratifin)
- SFRP2 (secreted frizzled related protein 2)
- SHH (sonic hedgehog signaling molecule)
- SMOC1 (SPARC related modular calcium binding 1)
- SP6 (Sp6 transcription factor)
- SPRY4 (sprouty RTK signaling antagonist 4)
- TCF7 (transcription factor 7)
- WDR35 (WD repeat domain 35)
- WNT7A (Wnt family member 7A)
- ZBTB16 (zinc finger and BTB domain containing 16)
- ZEB1 (zinc finger E-box binding homeobox 1)
